# astrocytoma cell

Organism: Homo sapiens
Source: TISSUES (Jensen lab), knowledge channel; confidence from 1 to 5
Aspect: BrendaTissueOBO

A tumor cell composed of astrocytes; it is the most common type of primary brain tumor and is also found throughout the central nervous system. One classification groups astrocytomas according to their histologic appearance and distinguishes pilocytic, protoplasmic, gemistocytic, and fibrillary types. Another classification groups them in order of increasing malignancy as Grade I, Grade II, Grade III, and Grade IV types.

Genes annotated directly: confidence 4, UniProtKB-RC (69):
CD44 PHF20 VCAN HNRNPA2B1 PRKAG1 APRT FGF9 BLTP2 SPRED1 NLRP11 NUDT6 VEGFC HYOU1 SDF2 LRRN2 PDCD4 CDK13 MAP4K4 CNTNAP3B FAM234A NXPE3 RNF13 PRRG1 RSPO4 AIF1
NDUFB9 POU5F1B AMOTL2 VCP CCL2 CDK15 CENPU WDR62 SGK1 TMED1 TMEM102 TNC HECTD4 PATL1 BCL2L13 SPRED2 CCND2 KCNMA1 DDX56 TRIM29 NOS2 GLIPR1 HIF1A CD14 TRIM47
IKBKG KIF13A TP53 C19orf47 EEF2K DPP9 FAHD1 RFX4 CLU APH1B GAPDH NBL1 TNFRSF19 RIN1 UBE2F VTI1B UBAC1 SLC46A1 CAPN2

Identifier: BTO:0000100
Parent terms: is a glioma cell
Child terms with annotated genes: glioblastoma cell (22)
